Organism: Caenorhabditis elegans
Source: WormBase phenotype annotations

Genes whose perturbation gives this phenotype (9):
- ceh-36 (Homeobox protein ceh-36): (allele) WBPaper00032215
- dgk-1 (Diacylglycerol kinase): (allele) WBPaper00032215
- egl-4 (cGMP-dependent protein kinase;cGMP-dependent protein kinase egl-4): (allele) WBPaper00032215
- gcy-28 (Receptor-type guanylate cyclase gcy-28): (allele) WBPaper00032215; (allele) WBPaper00055533
- inx-19 (Innexin-19): (allele) WBPaper00032215
- itr-1 (Inositol 1,4,5-trisphosphate receptor itr-1): (allele) WBPaper00035170; (RNAi) WBPaper00035170
- nsy-1 (Mitogen-activated protein kinase kinase kinase nsy-1;mitogen-activated protein kinase kinase kinase): (allele) WBPaper00032215
- pkc-1 (Protein kinase C;Protein kinase C-like 1B): (allele) WBPaper00032215
- unc-44 (AO66 ankyrin;Ankyrin-2;Trans-sialidase;UNC-44;ZU5 domain-containing protein): (allele) WBPaper00003665

Further genes annotated to more specific terms (16):
- odr-2 (Homolog of Odr-2 (Two);Protein quiver;Protein sleepless)
- tax-4 (Cyclic nucleotide-gated channel)
- odr-6
- odr-3 (Guanine nucleotide-binding protein alpha-17 subunit)
- gpc-2 (G protein gamma domain-containing protein)
- che-3 (Cytoplasmic dynein 2 heavy chain 1)
- odr-5
- odr-1 (guanylate cyclase)
- daf-11 (Receptor-type guanylate cyclase daf-11;guanylate cyclase)
- gpc-1 (Guanine nucleotide-binding protein subunit gamma)
- daf-10 (Intraflagellar transport protein 122 homolog)
- odr-4 (Odorant response abnormal protein 4)
- Y48G1A.8
- egl-32
- kap-1 (Kinesin-associated protein)
- daf-25 (Dauer abnormal formation protein 25)

Phenotype: benzaldehyde chemotaxis variant
Any variation in the directed movement of a worm in response to a specific concentration gradient of benzaldehyde. In C. elegans, at specific concentrations, benzaldehyde is an attractant.
Identifier: WBPhenotype:0001468
Parent terms: is a AWC odorant chemotaxis variant
Child terms with annotated genes: benzaldehyde chemotaxis defective (16)
